Encephalomyelitis autoimmune experimental
Mus musculus, miEAA, MNDR precursor

microRNAs (79):
mmu-let-7d, mmu-mir-107, mmu-mir-346, mmu-mir-433, mmu-mir-133b, mmu-mir-17, mmu-mir-106a, mmu-mir-488, mmu-mir-23a, mmu-let-7g, mmu-mir-328, mmu-mir-146b, mmu-mir-30e, mmu-mir-15a, mmu-mir-320, mmu-mir-141, mmu-mir-340, mmu-mir-337, mmu-mir-151, mmu-mir-652, mmu-mir-381, mmu-mir-125a, mmu-mir-449c, mmu-mir-298, mmu-mir-326,
mmu-mir-455, mmu-mir-18b, mmu-mir-19a, mmu-mir-200c, mmu-mir-18a, mmu-mir-485, mmu-mir-221, mmu-let-7i, mmu-mir-181a-1, mmu-mir-144, mmu-mir-20b, mmu-mir-222, mmu-mir-666, mmu-mir-29a, mmu-mir-27a, mmu-mir-126a, mmu-mir-195a, mmu-mir-33, mmu-mir-135b, mmu-mir-25, mmu-mir-342, mmu-mir-101a, mmu-mir-20a, mmu-let-7b, mmu-mir-338,
mmu-mir-140, mmu-mir-106b, mmu-mir-301a, mmu-mir-134, mmu-let-7e, mmu-mir-155, mmu-mir-598, mmu-mir-181d, mmu-mir-29c, mmu-mir-132, mmu-mir-22, mmu-mir-193b, mmu-mir-146a, mmu-mir-93, mmu-mir-431, mmu-mir-212, mmu-mir-409, mmu-mir-31, mmu-mir-101b, mmu-mir-15b, mmu-mir-27b, mmu-mir-489, mmu-mir-99b, mmu-mir-98, mmu-mir-30a,
mmu-mir-23b, mmu-mir-376b, mmu-mir-203, mmu-mir-181c
